# MELJUSO

Organism: Homo sapiens
Source: Harmonizome dataset CCLE Cell Line Gene CNV Profiles
Set type: cell line
Association: gene-cell line associations by copy number variation of gene across cell lines
Measurement: copy number variation by microarray

Human melanoma, established from the primary tumor of a 58-year-old woman with melanoma in 1977. (BRENDA Tissue and Enzyme Source Ontology, BTO_0001588)

High copy number (439):
DNAH17, PGS1, NOL11, SNORA38B, GSTT4, SIL1, LGALS3BP, TIMP2, USP36, CEP295NL, CYTH1, C17orf58, BPTF, SLC39A11, CANT1, C1QTNF1-AS1, C1QTNF1, APOH, PITPNC1, CDC42EP4, MGAT5B, LOC100507351, QRICH2, UBALD2, MFSD11,
RNF157-AS1, FOXJ1, METTL23, MIR636, SRSF2, ST6GALNAC1, EXOC7, ZACN, FLJ45079, SYNGR2, AFMID, TK1, IL40, SOCS3, BIRC5, TMEM235, TMC6, TMC8, TNRC6C, SPHK1, PRPSAP1, UBE2O, MIR634, CACNG5, RNF157,
SNHG20, SCARNA16, JMJD6, MXRA7, RGS9, MTNAP1, CPSF4L, VCF1, SSTR2, COG1, MIR4739, ENPP7, CBX2, CBX4, CBX8, ST6GALNAC2, SNORD1B, SNORD1A, ATP6AP1L, MIR4316, AANAT, GALR2, SRP68, AXIN2, CACNG4,
SNORD1C, SNHG16, PRCD, CYGB, RHBDF2, LOC400620, RPL38, TTYH2, MGC16275, DNAI2, CD300C, CD300E, GPR142, BTBD17, KIF19, GPRC5C, KCTD2, OTOP3, OTOP2, MRPL58, ATP5PD, CDR2L, HID1, SLC16A5, NT5C,
ARMC7, JPT1, SUMO2, NUP85, NAT9, RAB37, NHERF1, CD300LF, MIR3615, ENGASE, CD300LD-AS1, CD300LD, FBF1, MRPL38, TRIM65, TRIM47, CDK3, EVPL, UNC13D, WBP2, GRIN2C, FDXR, LOC100287042, MRPS7, GGA3,
MIF4GD, SEC14L1, TBC1D16, LINC00469, SLC38A12, CD300LB, CD300A, H3-3B, GALK1, USH1G, MIR4738, MIR3678, GRB2, TEN1, TEN1-CDK3, ACOX1, UNK, PRKCA, SLC25A19, RECQL5, SMIM5, ERLN, SAP30BP, ITGB4, FADS6,
PSMD12, CHCT1, PPM1D, MYO15B, LLGL2, TMEM94, CASKIN2, TSEN54, SDK2, KCNH6, ACE, CYB561, HELZ, CEP112, CACNG1, APPBP2, BCAS3, USP32, TEX14, RAD51C, PARP4, DCAF7, TBC1D3P2, PPM1E, SMG8,
TBX2, NACA2, LINC02875, PRR11, MIR301A, MIR454, SKA2, MARCHF10, TANC2, CA4, SCARNA20, INTS2, TBX4, MIR4729, YPEL2, GDPD1, CA10, SEPTIN9, DHX40, PTRH2, EFCAB3, MIR4737, RNFT1, TBC1D3P1-DHX40P1, WFDC21P,
LOC653653, ARHGAP11A, LOC391322, GSTT1, MRC2, HEATR6, MED13, BRIP1, GSTTP2, CLTC, RPS6KB1, TLK2, METTL2A, MIR21, VMP1, RGPD4, TRIM37, TUBD1, LINC00869, H2BC18, ZNF501, ZNF502, KIAA1143, KIF15, ITIH1,
SNORD19B, SNORD19, GNL3, NEK4, SPCS1, GLT8D1, SNORD69, TEX264, GRM2, IQCF6, IQCF3, IQCF4P, DUSP7, LINC00696, IQCF5, IQCF1, IQCF2, ACTR8, SELENOK, CHDH, DCAF1, MIR4787, RBM15B, MANF, GLYCTK,
MIR135A1, TMEM42, MIR564, ZDHHC3, TGM4, STIMATE, STIMATE-MUSTN1, MUSTN1, ITIH3, ITIH4, RFT1, TOPAZ1, BAP1, RAD54L2, ACY1, RPL29, ABHD14B, GPR62, PARP3, PCBP4, RRP9, ABHD14A, RBFOX3, POC1A, XCR1,
CCR1, ABHD14A-ACY1, IGLL5, CXCR6, LARS2-AS1, LARS2, LIMD1, LIMD1-AS1, IL17RB, SLC6A20, C3orf18, HEMK1, CCR9, CISH, MAPKAPK3, PRKCD, ZNF660, ZNF197, ZNF35, MIRLET7G, CACNA2D3-AS1, WDR82, EXOSC7, CLEC3B, CDCP1,
LRTM1, NPRL2, CYB561D2, TMEM115, ZMYND10, PPP1R7, DNAH1, SPATA12, MAP2K6, MIR138-1, SEMA3G, TNNC1, PHF7, NISCH, TMEM158, PBRM1, ALAS1, TLR9, TWF2, RTP3, CCR5, CCR2, CCR3, SACM1L, FYCO1,
NICN1, TCTA, AMT, WNT5A, LZTFL1, HYAL3, IFRD2, NAA80, HYAL1, APEH, MST1, TUSC2, HYAL2, ESRG, QARS, USP19, MIR425, IMPDH2, MIR191, WDR6, NDUFAF3, DALRD3, DAG1, PPM1M, CCDC66,
TASOR, P4HTM, PDE12, QRICH1, HESX1, ABHD5, ASB14, ARHGEF3-AS1, CACNA2D2, ANO7, PASK, CCRL2, LTF, CACNA1D, IL17RD, LINC00511, ZNF445, TCAIM, HDLBP, DENND6A, ARF4, STAB1, CDHR4, AMIGO3, GMPPB,
RNF123, MST1R, MON1A, MIR5193, INKA1, IP6K1, ALS2CL, TMIE, LRRC2, CRIPTO, PRSS50, PTH1R, LOC100132146, MYL3, NRADDP, CCDC12, RBM5-AS1, ABCA6, MIR4524B, MIR4524A, USP4, SCAP, ZKSCAN7, SNRK, C3orf62,
MIR4271, RASSF1, RBM6, KLHDC8B, CCDC71, LAMB2P1, CIMIP7, LAMB2, BSN-DT, BSN, TKT, ARIH2, MATN2, GNAI2, LSMEM2, SEMA3B, RHOA, APPL1, UQCC5, NT5DC2, FAM20A, ABCA9, ABCA10, UBA7, CAMKV,
TRAIP, ARIH2OS, ABCA8, PRKAR1A, MIR635, WIPI1, SLC16A6, ARSG, NBEAL2, SETD2, ABCA5, SNRK-AS1, ERC2-IT1, ANO10

Low copy number (312):
TTC7B VLDLR-AS1 RAP1GDS1 PRSS12 ATP8A1 BNC2 FOXN3 TUSC3 PI4KA NEBL XDH HTR2A NDST4 UBAP1 SLC2A9 KIF24 KIAA1614 TFDP2 KHDRBS3 ZAN GOLGA5 COX8C MOAP1 LYSET GON7
UBR7 CHGA ITPK1-AS1 GPR68 RPS6KC1 TC2N CATSPERB BTBD7 CSMD1 CFHR3 DLK1 SNORD113-1 SNORD113-2 MEG8 MIR493 MIR2392 SNORD113-5 SNORD114-1 MIR665 SNORD114-5 SNORD114-4 MIR337 MIR136 SNORD114-6 SNORD113-9
SNORD113-4 MIR433 MIR432 SNORD113-6 MIR431 MIR127 SNORD113-7 SNORD114-2 RTL1 SNORD114-3 PPP4R3A NDUFB1 ATXN3 CPSF2 LRRTM3 SNORA11B DGLUCY MIR380 SNORD114-13 SNORD114-8 SNORD114-19 SNORD114-18 SNORD114-7 SNORD114-12 SNORD114-16
SNORD114-17 MIR299 MIR411 SNORD114-29 SNORD114-28 MIR379 SNORD114-27 SNORD114-31 SNORD114-11 SNORD114-15 SNORD114-30 SNORD114-14 SNORD114-10 SNORD114-9 SNX29 GSKIP ATG2B PAPOLA AK7 SLC25A47 EML1 SLC25A29 MIR345 BEGAIN IFI27L2
SERPINA10 PPP4R4 IFI27 IFI27L1 SERPINA13P SERPINA5 SERPINA12 SERPINA4 SERPINA9 SERPINA11 SYNE3 SCARNA13 GLRX5 SNHG10 TCL6 TCL1B TCL1A SERPINA1 FAM181A FAM181A-AS1 CCDC197 MIR770 MEG3 DDX24 OTUB2
DICER1 MIR3173 XPR1 NKAIN3 GGH TTPA YTHDF3 TDP1 TRIP11 SGK1 LGMN LINC01088 CALM1 MIR381 MIR539 MIR495 MIR1185-1 MIR300 MIR654 MIR889 MIR543 MIR376A1 MIR487B MIR1185-2 MIR1193
MIR376B MIR376C MIR494 MIR376A2 MIR329-2 MIR1197 MIR329-1 MIR323A MIR758 SNORD114-22 SNORD114-21 SNORD114-26 SNORD114-20 SNORD114-25 SNORD114-23 SNORD114-24 EXPH5 HHIPL1 WARS1 DEGS2 EVL YY1 LINC01550 LINC00523 SERPINA3
SERPINA6 MIR410 MIR377 MIR323B MIR487A MIR655 MIR668 MIR382 MIR134 MIR656 MIR541 MIR412 MIR154 MIR485 MIR369 MIR409 MIR496 PSMC1 ELAVL4 CYRIB SETD3 SLC24A4 KRTAP2-2 KRTAP2-3 WDR25
FOXN3-AS1 LINC02914 RPS6KA5 GSC TRMT61A CKB BAG5 NRDE2 RD3L COA8 ZFYVE21 SNORA28 EIF5 FOXN3-AS2 KLC1 XRCC3 ATP5MJ PRIMA1 MEG9 TMEM179 C14orf180 KRTAP2-4 ANKRD9 CYP46A1 MIR4309
VRK1 LINC00605 TNFAIP2 DICER1-AS1 C14orf132 UNC79 PPP1R13B-DT TDRD9 PPP1R13B LINC00642 MOK CINP ZNF839 PPP2R5C MIR4710 INF2 VESTAR ADSS1 ZBTB42 AKT1 SIVA1 MARK3 LINC00239 EXOC3L4 MIR203B
ASPG MIR203A KIF26A FBLN5 KCNK13 DIO3OS DIO3 MIR1247 WDR20 HSP90AA1 CCDC85C CCNK CEP170B TECPR2 TMEM121 CRIP2 TEDC1 CRIP1 AHNAK2 PLD4 MTA1 GPC6 GPR132 TEX22 CDCA4
BTBD6 PACS2 LINC00673 ITPK1 AMN RCOR1 CLBA1 NUDT14 JAG2 LOC100129345 BRF1 BDKRB2 TZMP1 TOPORS NDUFB6 EFCAB11 LOC729506 TUNAR SLC25A18 CDC42BPB ASB2 BDKRB1 RIGI CLMN CFHR1
ACO1 CCDC88C DYNC1H1 LINC00965 TRAF3 CTSO USP17L4 USP17L1 HLA-DQA1 NAV2 KCNJ3 LCE1E
